Organism: Homo sapiens
Source: Harmonizome dataset HMDB Metabolites of Enzymes
Set type: metabolite
Association: protein-metabolite associations by manual literature curation
Measurement: association by literature curation

Genes (34):
- CPT2 (carnitine palmitoyltransferase 2)
- APOB (apolipoprotein B)
- MTTP (microsomal triglyceride transfer protein)
- MOGAT2 (monoacylglycerol O-acyltransferase 2)
- SLC27A1 (solute carrier family 27 member 1)
- CPT1B (carnitine palmitoyltransferase 1B)
- MOGAT3 (monoacylglycerol O-acyltransferase 3)
- PNLIPRP1 (pancreatic lipase related protein 1)
- APOE (apolipoprotein E)
- APOC3 (apolipoprotein C3)
- DGAT1 (diacylglycerol O-acyltransferase 1)
- PLB1 (phospholipase B1)
- CD36 (CD36 molecule (CD36 blood group))
- CPT1A (carnitine palmitoyltransferase 1A)
- PNLIP (pancreatic lipase)
- PNPLA4 (patatin like domain 4, phospholipase and triacylglycerol lipase)
- P4HB (prolyl 4-hydroxylase subunit beta)
- LIPC (lipase C, hepatic type)
- LPL (lipoprotein lipase)
- MOGAT1 (monoacylglycerol O-acyltransferase 1)
- APOA5 (apolipoprotein A5)
- LIPE (lipase E, hormone sensitive type)
- CETP (cholesteryl ester transfer protein)
- MGLL (monoglyceride lipase)
- CEL (carboxyl ester lipase)
- APOA1 (apolipoprotein A1)
- LIPA (lipase A, lysosomal acid type)
- LIPF (lipase F, gastric type)
- LIPG (lipase G, endothelial type)
- APOA4 (apolipoprotein A4)
- DGAT2 (diacylglycerol O-acyltransferase 2)
- CES1 (carboxylesterase 1)
- PNPLA3 (patatin like domain 3, 1-acylglycerol-3-phosphate O-acyltransferase)
- PNLIPRP2 (pancreatic lipase related protein 2 (gene/pseudogene))

Gene set: TG(18:2(9Z,12Z)/18:3(6Z,9Z,12Z)/22:6(4Z,7Z,10Z,13Z,16Z,19Z))
Link: http://www.hmdb.ca/metabolites/HMDB52649
